Enteric neuron, Colon
Mus musculus, CellMarker 2.0

Papers: MAP3K2-regulated intestinal stromal cells define a distinct stem cell niche. Nature 2021 (PMID 33658717)
Tissue: Colon
Condition: normal

Marker genes (1):
- Ret (ret proto-oncogene): experiment (PMID 33658717)
